Organism: Drosophila melanogaster
Source: FlyEnrichr library GO Biological Process GeneRIF
Set type: genes linked to the term through PubMed papers that mention both

Genes (11):
C1GalTA, garz, GM130, hh, Pgant4, Pi4KIIIalpha, Rab11, Rab2, Rab3, sau, Tango1

Set: Golgi organization (GO:0007030)
